Organism: Homo sapiens
Source: GenCC gene-disease validity submissions

Genes (2):
- TRMU (tRNA mitochondrial 2-thiouridylase): supportive (mitochondrial, Orphanet) PMID:21931168
- MT-TE (mitochondrially encoded tRNA glutamic acid): supportive (mitochondrial, Orphanet) PMID:19720722

Disease: mitochondrial myopathy with reversible cytochrome C oxidase deficiency
Identifier: MONDO:0010780
